# hereditary spastic paraplegia 6

Organism: Homo sapiens
Source: Alliance of Genome Resources disease annotations
Evidence codes: IAGP association of genotype and phenotype

A hereditary spastic paraplegia that is usually characterized by rapidly progressive and severe spastic paraplegia and has material basis in mutation in the NIPA1 gene on chromosome 15q11.2.

Associated genes (1):
- NIPA1 (NIPA magnesium transporter 1): implicated, IAGP

Identifier: DOID:0110811
Synonyms: autosomal dominant familial spastic paraplegia type 3; autosomal dominant spastic paraplegia 6; autosomal dominant spastic paraplegia type 6; familial spastic paraplegia, autosomal dominant 3; FSP3; NIPA1-related condition
Parent terms: is a autosomal dominant disease; is a hereditary spastic paraplegia
